adenosine metabolic process
Homo sapiens, Harmonizome dataset GO Biological Process Annotations 2025

The chemical reactions and pathways involving adenosine, adenine riboside, a ribonucleoside found widely distributed in cells of every type as the free nucleoside and in combination in nucleic acids and various nucleoside coenzymes. (Gene Ontology, GO_0046085)

Link: http://amigo.geneontology.org/amigo/term/GO:0046085
Set type: biological process
Association: gene-biological process associations from curated gene annotations
Measurement: association by literature curation

Genes (7):
- ADA2 (adenosine deaminase 2)
- NT5C1A (5'-nucleotidase, cytosolic IA)
- ADA (adenosine deaminase)
- NT5C1B-RDH14 (NT5C1B-RDH14 readthrough)
- ACP3 (acid phosphatase 3)
- MAPDA (N6-Methyl-AMP deaminase)
- NT5C2 (5'-nucleotidase, cytosolic II)
